Gene list: Interferon mediated signaling
Species: Homo sapiens
Database: Harmonizome dataset WikiPathways Pathways 2024
Link: https://www.wikipathways.org/pathways/WP4558.html
Set type: pathway
Association: protein-pathway associations from curated pathways
Measurement: association by literature curation

Genes (37):
- STAT1 (signal transducer and activator of transcription 1)
- IFNE (interferon epsilon)
- IFNG (interferon gamma)
- IFNW1 (interferon omega 1)
- IFNL1 (interferon lambda 1)
- JAK1 (Janus kinase 1)
- IFNL4 (interferon lambda 4 (gene/pseudogene))
- IFNA6 (interferon alpha 6)
- IFNGR1 (interferon gamma receptor 1)
- PIK3R1 (phosphoinositide-3-kinase regulatory subunit 1)
- IFNL2 (interferon lambda 2)
- JAK2 (Janus kinase 2)
- IFNLR1 (interferon lambda receptor 1)
- IRF9 (interferon regulatory factor 9)
- IFNA14 (interferon alpha 14)
- IFNA2 (interferon alpha 2)
- IFNA13 (interferon alpha 13)
- IFNA10 (interferon alpha 10)
- IFNA7 (interferon alpha 7)
- IFNA1 (interferon alpha 1)
- IFNA17 (interferon alpha 17)
- IFNA5 (interferon alpha 5)
- IFNB1 (interferon beta 1)
- STAT2 (signal transducer and activator of transcription 2)
- IFNL3 (interferon lambda 3)
- TYK2 (tyrosine kinase 2)
- IFNA4 (interferon alpha 4)
- IFNA21 (interferon alpha 21)
- PIK3CA (phosphatidylinositol-4,5-bisphosphate 3-kinase catalytic subunit alpha)
- IL10RB (interleukin 10 receptor subunit beta)
- IFNA16 (interferon alpha 16)
- IFNAR1 (interferon alpha and beta receptor subunit 1)
- PRKCA (protein kinase C alpha)
- IFNK (interferon kappa)
- IFNAR2 (interferon alpha and beta receptor subunit 2)
- IFNGR2 (interferon gamma receptor 2)
- IFNA8 (interferon alpha 8)
